# Abnormal cochlea morphology

Organism: Homo sapiens
Source: Human Phenotype Ontology gene annotations

An abnormality of the cochlea.

Genes with this phenotype in their diseases (15):
- ARSG (arylsulfatase G): Usher syndrome type 3 (ORPHA:231183, very frequent)
- CDH23 (cadherin related 23): Usher syndrome type 1 (ORPHA:231169, very frequent)
- CEP78 (centrosomal protein 78): Usher syndrome type 3 (ORPHA:231183, very frequent)
- CLRN1 (clarin 1): Usher syndrome type 3 (ORPHA:231183, very frequent)
- ESPN (espin): Usher syndrome type 1 (ORPHA:231169, very frequent)
- HARS1 (histidyl-tRNA synthetase 1): Usher syndrome type 3 (ORPHA:231183, very frequent)
- MT-TS2 (mitochondrially encoded tRNA serine 2 (AGU/C)): Usher syndrome type 3 (ORPHA:231183, very frequent)
- MYO7A (myosin VIIA): Usher syndrome type 1 (ORPHA:231169, very frequent)
- NDP (norrin cystine knot growth factor NDP): Norrie disease (ORPHA:649, frequent)
- PCDH15 (protocadherin related 15): Usher syndrome type 1 (ORPHA:231169, very frequent)
- POU3F4 (POU class 3 homeobox 4): Xq21 microdeletion syndrome (ORPHA:1435, frequent)
- SETBP1 (SET binding protein 1): Schinzel-Giedion syndrome (ORPHA:798, occasional)
- TIMM8A (translocase of inner mitochondrial membrane 8A): Mohr-Tranebjaerg syndrome (ORPHA:52368, frequent)
- USH1C (USH1 protein network component harmonin): Usher syndrome type 1 (ORPHA:231169, very frequent)
- USH1G (USH1 protein network component sans): Usher syndrome type 1 (ORPHA:231169, very frequent)

Genes in whose patients this phenotype was looked for and not seen (1):
- TRRAP (transformation/transcription domain associated protein): hearing loss, autosomal dominant 75 (OMIM:618778, 0/4)

Further genes annotated to more specific terms (18):
COCH, COL4A6, DDX11, EBF3, EYA1, FOXI1, FOXP2, GREB1L, HAAO, KCNJ10, NEUROG1, ORC1, PEX6, PI4KB, SIX1, SIX5, SLC26A4, SRCAP

Identifier: HP:0000375
Synonyms: Abnormality of cochlea
Parent terms: is a Abnormal inner ear morphology
Child terms with annotated genes: Cochlear degeneration (2); Cochlear malformation (11); Enlarged cochlear aqueduct (4); Aplasia/Hypoplasia of the cochlea (10)
